Organism: Rattus norvegicus
Source: Gene Ontology annotations
Aspect: biological process
Evidence codes: ISO sequence orthology

Genes annotated directly (1):
- Fosl2 (FOS like 2, AP-1 transcription factor subunit): acts upstream of or within, ISO

GO term: fat cell apoptotic process
Any apoptotic process in a fat cell.
Identifier: GO:1904606
Synonyms: adipocyte apoptotic process; adipose cell apoptotic process
Parent terms: is a apoptotic process
